WP_FIBROTIC_RESPONSE_OF_TRABECULAR_MESHWORK_CELLS_TO_TGFB3_AND_ENPP2_IN_AQUEOUS_HUMOR
Homo sapiens, MSigDB 2026.2.Hs, WikiPathways

Fibrotic response of trabecular meshwork cells to TGFB3 and ENPP2 in aqueous humor

Exact source: WP5545

Members (15):
ACTA2 CCN2 COL1A1 ENPP2 FN1 LPA MAPK10 MAPK8 MAPK9 RHO SMAD3 STAT3 TGFB1 TGFB2 TGFB3
